Organism: Drosophila melanogaster
Source: Alliance of Genome Resources disease annotations
Evidence codes: IEA electronic annotation

Associated genes (1):
- Tm2 (Tropomyosin 2): implicated via orthology, IEA based on TPM3 (Hsa)

Disease: congenital myopathy 4B
A congenital myopathy that is characterized by the onset of muscle weakness in infancy or early childhood and that has material basis in homozygous or compound heterozygous mutation in the alpha-tropomyosin-3 gene (TPM3) on chromosome 1q21.
Identifier: DOID:0110926
Synonyms: autosomal recessive congenital myopathy 4B; cap myopathy, TPM3-related; CMYO4B; CMYP4B; NEM1; nemaline myopathy 1
Parent terms: is a autosomal recessive disease; is a congenital myopathy; is a nemaline myopathy
